Set: TAF1D
Species: Homo sapiens
Database: Harmonizome dataset Pathway Commons Protein-Protein Interactions
Description: TATA box binding protein (TBP)-associated factor, RNA polymerase I, D, 41kDa. TAF1D is a member of the SL1 complex, which includes TBP (MIM 600075) and TAF1A (MIM 604903), TAF1B (MIM 604904), and TAF1C (MIM 604905), and plays a role in RNA polymerase I transcription (Wang et al., 2004 [PubMed 15520167]; Gorski et al., 2007 [PubMed 17318177]).[supplied by OMIM, Jun 2009] (NCBI Entrez Gene Database, 79101)
Link: http://www.ncbi.nlm.nih.gov/gene/79101
Set type: interacting protein
Association: protein-protein associations from low-throughput or high-throughput protein-protein interaction data
Measurement: association by data aggregation

Genes (59):
ING5, CSNK2B, NGEF, POLR1C, HAP1, ERCC6, RPL36AL, POLR1B, PSME3, RBBP7, UBE2D1, FAM20C, FEZ1, KAT2B, LRIF1, HDAC2, HSP90AB1, RRN3, CHD3, UBC, MTA1, MTA2, POLR1E, TBP, POLR1A,
TTF1, CHD4, GATAD2B, UBTF, CSNK2A1, MBD3, RRP15, RBBP4, CENPB, IMMT, EHMT2, EZH2, TAF1B, CSNK2A2, MCM3AP, POLB, IPO5, SMARCB1, PTN, GATAD2A, HDAC1, TAF1C, KAT2A, ITFG1, TAF1A,
MTA3, SIRT1, DDAH2, MYBBP1A, CEP70, POLR1F, TMSB4X, PPAN, FAF1
